SPDEF (SAM pointed domain containing ETS transcription factor)
Homo sapiens, ChEA3 tissue library, breast

Content: genes co-expressed with the factor in samples of this tissue

Co-expressed genes (300):
CREB3L4, CORO1B, STARD10, FOXA1, DNPEP, AKT1, RUSC1, WBP1, CACFD1, HID1, TJP3, XBP1, FAAH, ZBTB42, HMG20B, ESRP2, SYNGR2, EPN3, ZNF467, NUMA1, NECTIN2, TRIM3, ERGIC1, IRX3, ELAPOR1,
NUDT16L1, RAB40C, ATP6AP1, ROGDI, WFS1, PFKL, CAMSAP3, RAB17, NHERF2, PIGQ, PRR5-ARHGAP8, ABCA3, IDH2, RAB1B, IRX5, DDR1, ERBB3, ABHD11, PPP1R37, ARFIP2, RUSF1, WDR24, RGL2, SLC25A10, NPDC1,
ARHGEF16, STRA13, PAK4, PATZ1, ATP2C2, MCRS1, ZNF687, GPR160, AMDHD2, RHOXF1P3, SRMS, SLC26A1, SELENBP1, CCDC88C, PYCR1, CERS4, FAM174B, RARA, LRRC45, REEP6, RAB11FIP3, RABEP2, FLYWCH2, TBC1D9B, KCNJ11,
UBE2QL1, P4HTM, RNF31, REPIN1, CRIP2, CYP2J2, TELO2, ZNF768, NBEAL2, RELL2, FAM120AOS, CACNB3, RBBP8NL, METTL25B, BRF1, C1orf115, RHPN1, ZBTB7B, ALDH3B2, EPS8L1, NHERF1, CGN, TSPAN15, PODXL2, AP1B1,
CUL7, MOAP1, HAGHL, SREBF1, HOXC11, IFT140, PTPA, CYB561, DCXR, ADCY6, GALNT6, PPP2R2C, EFHD1, SYNE4, TP53I11, PYGO2, NECAB3, CTDSP1, SPRYD3, TTC39A, LARGE1, SSH3, INPPL1, BCAM, ZNF213,
MAGED2, AC005077.14, SLC19A2, ICA1, SH3GLB2, KRT19, RPUSD1, DRC4, PGAP6, NHSL3, NPTXR, OBSL1, FAM234A, IQCE, AP1M2, BLVRB, TBC1D30, TSTD1, ESR1, MCRIP2, CISH, NAA60, ANAPC2, SPATA20, GPS1,
RHBDF1, RHOB, RHOT2, GLYR1, UBL3, CACNA1H, IRF2BP1, SAPCD2, PTOV1, SGSH, NINJ1, PLEKHA6, COPG1, GUCD1, AP1G2, PCDHA6, SIGIRR, YBX2, CCDC22, TMEM125, CDC50B, ARHGAP8, MACROD1, SHROOM2, GAA,
PWWP2B, TARBP2, SYBU, ABCG1, CANT1, PLEKHH3, ARRDC1, EIF2B5, SLC2A4RG, ZNF205, RHBDD3, TMEM184A, SLC29A2, GNB2, RPS6KB2, CTBP1, PKIB, TMC4, GATA3, PRR36, GRK2, BAMBI, DDX23, GRHL2, VPS37C,
PROB1, DNASE1L2, EDC4, PPM1H, CCDC78, AAMP, CCDC170, SAMD10, CNNM3, FAM222A, MYO5C, PLEKHF2, SPATA2L, LMTK3, UNC45A, PRSS22, ALDH4A1, PLXNB2, PPIL2, KREMEN2, LRRC26, SLC25A1, VPS52, RPS2P5, TMEM205,
VMO1, PPP1R16A, PRRT3, MAGEF1, GORASP1, ACVR1B, AL049829.1, KAZALD1, TSPAN13, TKFC, UNC5A, E4F1, LEO1, PPFIA3, RTN4RL1, TRAPPC6A, DGKZ, OXLD1, LLGL2, ZNF446, ARFGEF3, ARFGAP2, ZNF837, DCPH1, FBP1,
PHKA2, DNAJC22, PI4KB, KCNK13, RAB26, TMEM164, C17orf58, SEC16A, TM7SF2, RNF40, CPLX1, ASCL2, TMEM141, CELSR1, GAK, PCDHA7, MCCC2, DEGS2, TSC2, FIZ1, GFER, KIAA0319L, CIMIP4, CXXC5, INTS1,
KATNIP, MXD4, SLC25A39, LRP3, FASTK, KIF12, DBNDD1, MSRB1, PPT1, SOX13, TSEN54, RHBDD2, TMEM268, SERTAD3, FBXL19, ZER1, TNRC18, WDR6, DYNC2I2, IVD, EZHIP, RAB3D, GPR137, CNPPD1, HDHD3
